Gene list: r7 part of parapyramidal nucleus
Species: Mus musculus (genes given as human orthologs)
Database: Harmonizome dataset Allen Brain Atlas Adult Mouse Brain Tissue Gene Expression Profiles
Set type: tissue
Association: gene-tissue associations by differential expression of gene across tissues
Measurement: gene expression by in situ hybridization

High expression (1643):
SPATS1, C2CD4C, EHMT1, OTUB2, MRGPRE, AOC3, POT1, HMMR, ADAMTS10, TMC1, MUC20, RWDD4, VWA5B1, SLC50A1, TMEM170A, ADD2, FAM167B, APH1B, TOGARAM2, CATSPERD, TMEM54, RGS1, LYG2, HINT2, BNIP3L,
SECTM1, SIMC1, ARID4B, ZNF280C, HGD, GPR19, ATP7A, ZNF341, RNF7, TMEM229A, CLPX, OR1D2, POLR2A, SLC51A, KATNA1, PASK, KIF13A, CIB2, EID1, OTOP1, ADAMTS6, IRAK1BP1, PCNX3, OSTN, HDAC10,
CCL17, COASY, LRRC8D, SURF1, GNG10, NR0B2, ELAPOR2, MGST2, ZBTB33, AP1G1, ST6GALNAC4, IKBIP, AQP5, ARL13A, TUT4, POF1B, STX19, VRK2, DUSP2, SGO2, NRBP1, NUPR2, GPR139, PSME2, PIK3CA,
RPL30, SEMA4F, COA8, PGRMC2, ZNF142, PLAAT5, VAC14, TRMT13, SNAP29, AMOTL1, ATP5MJ, WASHC5, ZNF208, ZDHHC12, TSR2, MKNK2, SLC26A3, MSH2, SUMO3, IFI16, XRN2, CCDC38, CD3E, P2RY6, IFT172,
MRGPRG, ARL5A, GSDMD, KLF2, RAB29, TLN1, FOXA3, PSME1, IFNG, ASNSD1, DAP3, TRPV1, EEF1E1, PHGDH, FAM221A, SLU7, PKDREJ, ABAT, RPL14, ACAD8, EML3, GPR155, SLC25A11, DOK1, WDR45,
SLC25A14, TNFRSF14, HSD17B2, USP40, SUCLA2, OR4B1, TAF9B, RCE1, ATP5PB, TPMT, RPL28, EPHB4, PSMA8, PAK1IP1, TCFL5, MSR1, DYNC1LI2, TTC28, SNCG, FDPS, ARHGAP42, DNPEP, MAPK13, MBP, SMU1,
OMD, GRAMD2B, ADAM29, CRBN, CCDC134, MTMR7, PACSIN3, MED9, LRP2BP, OMG, PCDHB1, ATP5MF, C2orf76, WDR73, EGFL6, DUS4L, IL33, AKAP11, OR10P1, DYNLRB1, OR2T6, ZNF32, UGT1A6, OASL, BPIFB4,
MBD4, TRAF3, EXOC6, AURKC, TPCN1, LMNA, CDKN2AIP, BTN1A1, TPST2, C10orf62, SAMD15, THAP2, GIN1, FSIP2, TAFA5, ACTR5, CDC50B, ZNF622, NIPAL4, C6orf120, GSK3B, CBX8, EQTN, FBXO41, RPS28,
RNF222, PRODH2, EGFLAM, UBXN1, LOC100505478, NFKBIL1, FN3K, SCTR, CCDC97, DPY19L4, IL1B, PKD2L1, ECI1, PSMD14, NDE1, TYW5, SLC25A31, C1QL4, PRP4K, MYO6, PIGF, GRINA, MYEF2, SH3RF3, DNASE1,
PARPBP, LRMDA, KLHL26, EIF1AX, SC5D, CNEP1R1, LYZL6, UCP3, ERP44, ANKRD13D, SLC24A4, RMND5A, EZH1, JAM3, ZNF567, KCNMB2, GIGYF2, DCAF10, FASTK, RPL27A, IL12RB1, MAFK, KLHL25, PRRG4, CLCN6,
LDAH, UPK1B, TAS2R41, TMEM17, KCNH8, ATPAF2, ERH, SMPDL3A, BDKRB2, MAGED1, LOC730159, COX16, MAD2L1, SEMA3B, RFC3, STRIP1, EIF2S2, SIX5, WDR18, KCNG3, TEX2, CORIN, FECH, NIPAL1, CD248,
MGAT4B, GTPBP4, SH3BGRL3, TUBA3E, TRMT10B, PSMC2, CTRL, SPTSSA, FNDC11, ADCYAP1R1, TMEM50A, MYL12B, CCT5, OR1M1, HYAL1, CDIPT, AGR2, SART3, EGFL7, RNF115, CPTP, TMCO4, TJP3, SLFNL1, TEX11,
KBTBD11, GRIPAP1, CIB3, ZIC5, NRG4, ALG2, MARS1, CAB39, AIF1, NOB1, AVEN, IP6K2, PSMB7, TRIP6, ELOF1, HAUS2, HNMT, STK3, UBE2A, SNURF, TMUB1, SPN, RNF14, PI4K2B, FBXW5,
SACM1L, KLHL5, ABHD10, FAM3C, RAB3GAP2, HTT, LY6G5C, MAPKAP1, MMP28, KEAP1, HOXB4, LUM, STUB1, CMSS1, CCNC, NT5C1B, ODF4, GJC3, RPS6KL1, MCPH1, SAXO1, COL9A1, HLX, IRF4, GPR45,
RBMX2, RRAGC, BBS2, SUPT6H, SPAG7, PYGL, SLC6A19, NACA, IL5RA, TULP3, PHYKPL, TMEM33, MCM8, LEFTY1, RPL24, NPEPL1, RBM4B, APOC2, KDM2A, EIF4EBP3, ZNF235, SFRP4, LCORL, BRME1, MAB21L2,
PEX11A, CHPT1, SLC2A4, CEP128, PSMB1, RIOX1, ADAM11, SPINT4, BNIPL, LRIG3, CRNKL1, C3AR1, CCDC110, RSAD2, TUBGCP6, SMAP2, SRSF11, PAQR7, CLSTN3, ZBTB6, QNG1, TNN, CCL2, HSPD1, TMEM185B,
MUM1, SLCO3A1, HPS4, ZNF790, LYSMD3, SNN, IQSEC1, MPZ, ARL9, PEAR1, PRSS58, BCAT2, ITSN2, CPA1, ACBD6, NPC1L1, P2RX4, COL6A6, METTL18, IL1R2, SQLE, HPX, KANSL2, VARS1, ANLN,
IGF1, CUL5, PNPLA6, EVI2B, PRPF18, TFB1M, CHMP2A, LILRB3, LDLR, C19orf47, RAP1GAP, CD19, GPX7, CELA1, CYB5D2, SCRN2, SLC7A6OS, SYCN, RBBP4, ASPHD2, HMBOX1, SRPRA, RNF144B, BIVM, NDST2,
AS3MT, GPRIN2, NAPRT, BTNL9, TRAF7, TMEM60, HMOX2, WDR26, CCR4, LGR5, EIF3L, MPP4, OGA, CSHL1, TALDO1, TOR2A, SEPTIN4, ARHGAP21, SERPINA11, PURG, GORASP2, ZFYVE19, DNAJC21, HOXD10, ZNRD2,
PDXK, HMX1, MIB2, FRS3, DECR1, EML6, FGL2, RBM38, ACSL1, OR2C1, PFDN5, ZNF189, ZDHHC21, GAB1, PCOLCE, HDAC11, GNB1L, MBD5, IGSF5, SYS1, RNF224, WDR72, CDK15, BSN, GPHB5,
GKAP1, CDK5RAP1, NLRX1, RCC2, SHE, MTREX, KRT7, OR10J5, TUBB3, NCS1, HDAC5, KRTAP15-1, EPS15, WNT6, LINGO4, ABCB8, MRPS15, CTNNA3, NDUFA2, DBP, ARHGEF1, CREM, GPR153, ADAMTS16, IL4I1,
NACC1, GFRAL, DNAAF2, CNTD1, ATAD3A, RASSF7, LSM1, SUSD2, FKBP3, FAM163A, GPER1, ATP13A5, PSAT1, ELAVL1, UQCR11, SLC16A7, NKAIN3, SNX32, PCM1, ATP6AP1, PRELID2, PIK3AP1, DMAC2L, SLC35G2, TSTD2,
ATP8A1, IQCF1, RNF170, RBM19, CASK, BIRC6, FSD1, SNRNP35, MED31, MRPS34, BCORL1, PLEKHG4, PHB2, HEYL, DNM1L, SNX27, ATRAID, FRMD4B, MAPRE1, KCNRG, KCNJ16, FBN1, EDDM3B, RNASE2, STX16,
OR51E1, COL4A5, LIMA1, TRIM24, HPN, TRAPPC4, SERPINA7, KRT4, SUOX, NALCN, SUMO1, MAPK9, SPATA3, BDNF, BCCIP, MPDU1, MED19, FREM2, ARL2BP, RBP4, SUGP2, PRELID3A, OSR2, YJU2B, PRPF3,
HSF2, TSLIG1, DYNLT5, ARFIP2, UTP14C, PPP1R27, RBBP5, NDRG1, SLC38A5, GABPA, AMPH, MSH3, GTPBP8, HSPA12B, LCA5L, UBL7, THBD, PRDM10, AKR1D1, TMEM150B, PCDHGA2, LETM2, NPHP4, BANF1, C1orf74,
DNMT1, TMEM247, DRAM2, TAF1D, CDKL1, SLC40A1, RASSF2, RHOF, MTRF1L, USH1C, RNF13, IRF1, SYF2, PKD1L1, RTRAF, BPNT2, MSLN, BLTP1, TPD52L2, PFN1, NSD2, MIER2, PRAF2, PRSS50, CPXM1,
DSC2, SEC16A, MRFAP1, MED18, ALDH5A1, LAT, SFT2D2, RPS11, SMARCC2, SAP18, HGS, FLII, MAG, DUSP7, DYM, IRF7, DDX18, PI4K2A, S100A10, THTPA, OPALIN, LEPROT, NECAB2, ANKS4B, ARHGAP12,
KIF12, SMAGP, DYTN, SULT4A1, SERPINA12, RALYL, ALDH1L1, FA2H, VPS35L, FBXL6, FHIT, HGH1, BIRC3, MLST8, MAGEB1, LRRC69, UBE3C, GPR75, LRBA, PLA2G4A, C16orf78, ECHS1, F2RL2, RDX, LIMK2,
DAAM2, DAPK3, PPP1R13B, INSR, CEP250, IL18BP, MOS, LTA4H, C16orf95, RALGDS, SCNN1B, ECH1, PCDHB12, FLOT2, FDFT1, APLP1, MBD2, NCOA4, TCHHL1, TTBK1, SLC38A10, RPL15, ALG1, CUL3, GREM1,
ATP1A2, SOX10, CES4A, DHRS11, MAPK12, TBC1D9B, SLFN5, PGCKA1, NCBP1, PSMB4, DNLZ, GARIN5B, SMTN, FYRD1, NOL9, COL24A1, CYP1A1, ZNF865, DOK5, PRG2, GMNC, ZBTB22, ALKBH5, CEP95, ADAM19,
PALM2AKAP2, PDCD6, KPNA7, ETAA1, ZNF3, ZNF274, TSPAN17, LLGL2, IMPG1, GK2, PLCXD2, SLC20A1, ZNF879, DBT, DAAM1, SH3PXD2A, CPSF2, CEBPA, CCDC81, ABCC5, AOX1, RAB9A, CD80, HAPLN2, MEA1,
ZKSCAN8, TMEM43, NR2C1, C15orf40, SCARB2, PTOV1, FCGR2B, PLIN4, MIER1, IBA57, ALX1, RP9, C2orf42, KIF1A, IQCK, ACSL4, ELAC2, PLA2G2C, LMBR1L, PSMA5, PLA1A, ABHD15, SLC22A12, ATP2C2, COMMD5,
TARS2, GBX2, BUB1, UGT2B17, MIXL1, PCYT2, CETN3, APOB, MRPL13, CMTM5, LPXN, UBA2, GLOD4, PYCR2, ZC3HAV1L, KMT2C, TTC24, CSNK2B, PRKD2, MEIS3, MARF1, HOXC4, SELENOP, PODN, GSTP1,
TOR1A, OSTM1, CD46, DLX2, FAM219B, SLC35B4, SESTD1, COBLL1, DOCK9, SMARCA5, EDARADD, INHBC, HELB, TMPRSS7, NPFFR2, C19orf25, MBNL1, POU4F1, RCBTB2, F7, MOSPD3, GTF3C6, ATP6V1G2, COG4, MKI67,
FAU, PPM1D, SLC2A5, RAP2C, FAM209B, RHBDF1, ABLIM2, CNTLN, HMX3, RAB44, ZIK1, MIS18BP1, CD274, DNAJB9, CRTC3, HIKESHI, MOK, ADAM17, TPH2, ACSL3, TERF2IP, SERINC3, PPY, CNGA2, ZDHHC4,
MAVS, GADD45A, PNMA3, SLC16A6, PDE8A, YPEL5, SLAMF1, PRSS56, MAF1, CXCR2, LRRC42, IDH3G, PDK3, SERPING1, GPR82, AARSD1, LRRC63, HOXA2, CCDC66, PPP1R9B, BCL2L1, HSPE1, CDA, CFI, G3BP2,
IGFBP6, AGO3, PLAC8, UPF3B, PCYT1B, KCNA6, TCAIM, SLC61A1, BRICD5, PARVB, CLDN4, MIA2, SLC38A1, CD180, FZD8, SLC16A12, ACKR4, STARD10, LRAT, GCNT3, AVPR1A, TTYH2, CUL9, LAMC1, RAB26,
PTGDR2, SOS2, RHOG, WNT7A, IMMP2L, SLC7A5, LMO2, MTR, SSR4, C6orf136, CRISP2, ELMO3, OXA1L, MAST4, SLC39A13, FGD4, UBA3, CCDC92, PDHB, PSMA7, DDB2, TDP1, ANKRD11, DNAH14, ANO2,
OR52L1, GNG3, PRR14, PHLDA1, TRIM27, CARMIL2, FBXO32, C12orf43, MYF5, PLEKHB2, GLRA2, SPIC, SPON2, GFUS, LRPAP1, RCN1, PGAP6, SH3BGRL, RNF6, B3GALT1, MCMDC2, UMODL1, CNDP1, ACACA, HECA,
NEFL, BAIAP2L1, OR2V2, PROX2, OLIG1, KCNA2, ACTR3, ARHGAP28, SYTL5, CRELD1, GTSF1, FEM1B, IFFO2, CD164, ATP6AP2, DDX11, RANBP1, SFRP2, STAB1, RRM1, SEH1L, PKD1L2, XPNPEP2, DHRS7C, H2BC17,
TPCN2, IL17RC, SMIM14, STX7, CAV1, FBXO17, TGFB1, MAP7D3, KCNJ8, ARL4A, DHX34, DYDC1, NHERF2, PSMB10, SEPHS2, C14orf180, NUP58, TP63, ERCC6L, GPR84, SERP1, ADTRP, HEMK2, UBR4, PIK3C2A,
ALOX12, PRKCSH, FAM124B, ESPL1, SMOC2, UGT2A3, PRSS35, TMC2, MS4A1, ARHGEF15, NOL12, SSBP1, ASXL3, SPRY3, CYTL1, FLYWCH2, PAQR8, FXYD3, P4HB, RAB11FIP5, NME4, PELI3, DNAJC25, GAMT, EYA4,
TRIM47, DPT, SPATA6, ADSS2, PIP5KL1, SLCO2A1, LRRC8A, CDCA5, RNF145, KXD1, SLC22A23, ENKD1, SNX4, TTPA, TEX30, DCDC1, AGPAT4, JUNB, LCN9, TAAR6, POLG, C11orf24, FBLIM1, SSC4D, CRYBB1,
CASKIN1, CCNB2, MEGF8, RINT1, OGFOD3, MITF, MNS1, LRFN3, PLEKHG3, LRTM1, GALNTL5, OAS2, NPM3, CCNG1, FH, PPOX, KRT28, MAP7, POU4F3, POU2AF1, SACK1D, PARP12, CBY1, RCAN1, LAMB2,
CXCL3, PHF7, HAX1, SHH, MMP23B, OR6F1, RRH, FBXL7, KRT17, BYSL, HMGB4, ELOC, DCAF8, CRTAP, RRP15, NDUFS6, IL20RA, WNT9A, FANCE, SEC16B, TDRD7, ADAT2, OR10Q1, MORN3, TXNRD2,
KCNK4, SERPINA10, CWC22, CCDC169-SOHLH2, RBM18, IL6R, SH2D6, CCS, MLXIPL, SYCE2, RHOA, TAS1R3, TP53, PFKFB1, FHL5, ZCWPW1, KIF27, BAHCC1, RPL23, TGDS, GRAP2, BID, LPCAT2, KDM6A, TSSK3,
MYBL2, PGM1, CASP8AP2, LCTL, SLC16A4, ZNF503, TBC1D12, MMP3, LOX, SYN1, TOMM22, FOXH1, MSN, GAS2L3, WEE2, GOLGA5, GNAZ, WIPF1, CDC50A, DBX2, CLCC1, UCK1, PWP1, RPP21, HCN4,
PLPP5, CLDN18, CD96, GUCY2D, MRPS18C, OSBP, GGCT, KLF7, OR5J2, LTC4S, PREB, HOXC12, SECISBP2L, PRDM5, RNF185, TRPC7, NPRL3, PSMD1, LONP2, CAMSAP3, ACADS, CIDEB, SMURF2, KAT2A, GPR142,
TGFBR3, ADAM15, GPAM, RBM47, ENO1, CLASP1, SLC7A2, TNNT3, COXFA4, INPP5F, FN1, SMIM12, METTL21A, OR6K2, NOC3L, TAS2R4, HOXD8, HOGA1, DPH7, FASLG, ADAMTSL1, POLQ, SMAD1, SLC25A42, TIMM44,
HNRNPA2B1, ZSWIM7, FHAD1, ISOC1, SETBP1, AGPAT2, PAG1, YTHDF1, FSD2, TMEM184B, IK, CASTOR2, SIRT3, CNTRL, MGP, PPP2R5E, HEATR6, SLC18A1, FSHB, SMPD2, NFATC3, MOG, GAN, IMPA2, GPRC6A,
ELF4, SZRD1, PRDX6, F3, ASPA, FCGBP, BEND3, EPB41L5, KCTD19, VRTN, C1GALT1C1, RAB39A, VIT, AFF1, OCM, PRPF4, SUCLG1, RIC3, AAR2, PDGFRL, DENND4B, PLA2R1, PIM3, MCM6, MICALL2,
LEP, RHOT1, COX11, CIAO3, FMN1, HDAC3, PHEX, ZBTB11, BRD8, RBM34, HDGFL2, ZNF628, OR52J3, LAMP1, SELENON, BLTP3A, NADK2, OR8D4, ATP1B4, RND1, AWAT1, CHURC1, C9orf43, TTC29, SYT13,
VPS18, FRMPD1, KCTD5, RGS7, BCL2L12, EXOSC2, SFRP1, HES5, PQBP1, TATDN2, SLAMF9, P2RY13, THUMPD2, TUBD1, FXYD4, HNF1A, CCDC169, GALE, CASP2, LSM14B, ICAM1, TBPL2, UBE2O, MAGEE1, GRK3,
GAB3, SCN4A, RUSC1, APOBEC4, TNS2, WASHC4, SAPCD2, CCL5, CFAP107, TTLL6, PPP2R3C, ALDH1L2, C8orf33, ZC2HC1C, RB1CC1, PKHD1L1, NUDCD2, CA2, GRIN3B, RPRD1A, FIGNL1, WDR55, PCDHAC2, NADSYN1, MSH6,
FSHR, BPHL, AKNAD1, TMEM171, SYCE3, ZC3H11D, BCKDK, BRCA1, HDLBP, RBKS, KAZN, CPLANE1, AMZ1, FAM76B, ISCA2, TRIB3, DAZAP2, GFAP, APBB3, SIN3B, ELAVL2, RPL27, TSPEAR, CCDC25, GOLPH3L,
FAM162A, PTS, PARP14, KNSTRN, G3BP1, DYNLL1, EGF, PEA15, MMEL1, NXPH1, ARPC1B, RASGRP3, YARS2, PCSK2, CDYL2, DEGS2, HES7, ALDH1A2, RTL4, ETNK1, INSM2, NUF2, SLC25A24, CRACR2B, GPR179,
GSTO1, PCDHGA6, KRT6B, C21orf91, LY9, AKAP12, COPB2, TNNI1, HNRNPAB, AIFM2, SMPDL3B, MEX3A, SLCO6A1, STK38L, DTYMK, MRGPRX4, METTL21C, KLF11, SPACA9, TRIM39, SCN2B, TMEM25, RIIAD1, NPDC1, UTP14A,
ZNF623, PGK1, FASTKD2, SHB, IRGM, IL13RA1, ABHD14A, CHPF2, JADE1, SDCBP2, RTL8C, TAS2R39, GBP7, GP6, FMC1, TGFB1I1, NSUN3, RETN, CCDC34, SHQ1, KDM8, ARRDC2, SNX30, BRD3, CCNJ,
BANF2, LOC101929469, SRP72, MND1, FILIP1L, AHSG, CCM2, ADAT1, MEP1B, CRTAC1, BACE1, ZNF513, MANBAL, THAP1, TAFAZZIN, PNPLA5, TMEM40, CRH, PHAF1, HAL, GLTP, GPN2, ABHD11, OR52D1, C3,
C8B, FSIP1, C1orf50, COMMD2, TBCD, EIF3J, GRXCR2, CFAP68, GEMIN5, SH2D7, MYH13, USP49, PLD5, NINL, ACMSD, KHDC4, TIGAR, DDC, PDGFRB, TAF6, SERPINB1, CHST4, USP21, RPS6KA6, C1orf53,
TNNI3, GNGT1, ADI1, CEACAM20, ACLY, NFATC2IP, LRP2, SCEL, RSPH6A, FBXL20, KIRREL2, MAP3K13, TSHZ1, TLR2, SKIC3, LIMK1, ENDOD1, CLDN9, SCAP, KCNG1, CXCR1, DCUN1D4, NOP56, CCDC8, NSDHL,
TBC1D25, RPL13A, CCL28, PIEZO1, PAICS, LYPLA1, ARHGEF12, RSPH3, PGAP4, RALY, CFAP300, STK36, APOA1, OAS1, RHOB, CD48, PIN4, OR52I2, ERCC4, SGCB, COA4, FTO, ETNK2, PDK4, SERPINI1,
PDCD1LG2, RYR3, STIM1, C19orf18, NEXN, CEP164, DPYD, MYRFL, PABPC1, RPP30, TAAR2, SPEN, ADCY2, RIOK1, ZNF488, TCEAL7, KCNE4, PLPPR5, MTCH2, GALC, SMC5, RCAN3, GYS1, LRRC34, TMEM219,
COL1A1, NUCB2, ZBTB7C, RPUSD1, MC4R, AARD, FOXK2, ORC3, OPA3, RAMP2, PKD2L2, TMEM204, BRAF, EPC1, ADM, WDR76, ARL15, AOAH, LYPD4, COMMD10, PSMD7, GABARAP, TNIP3, CACNA1S, NPTX1,
KGD4, SETD7, CREBL2, MYOT, PANX3, GPX8, CAMSAP2, UGT2B28, ADGRF4, CCL4, REG1B, UPF1, BLTP2, CCL22, CTRB2, CYP2E1, S100G, CD84, UBE2D2, CFH, CRY2, SLC20A2, KCP, PRUNE2, KCTD21,
STPG4, L3HYPDH, POLD2, C5orf46, TSACC, PATL2, PFKM, CEL, SLC14A2, MPI, SLC10A5, FCHO2, RBFA, WIPI2, UTP15, PELI2, MAP4K5, DGCR2
